GO term: classical-complement-pathway C3/C5 convertase complex
Species: Bos taurus
Database: Gene Ontology annotations
Description: A heterodimeric protein complex that catalyzes the cleavage of complement components C3 and C5, and acts in the classical pathway of complement activation; consists of one monomer of C2a and one monomer of C4b; C2a is the catalytic subunit, but cannot catalyze cleavage alone.
Identifier: GO:0005601
Parent terms: is a extracellular protein-containing complex; is a catalytic complex
Aspect: cellular component
Evidence codes: ISS sequence or structural similarity

Genes annotated directly (2):
- C2 (complement C2): part of, ISS
- C3 (complement C3): part of, ISS
